Relations of Homo sapiens DLEC1 in curated interaction databases, through Pathway Commons

DLEC1 interacts with BOD1L1 (IntAct/BioGRID) [PMID 30021884]; EIF4B (BioGRID) [PMID 29228324]; H1-1 (IntAct/BioGRID) [PMID 30021884]; TBC1D5 (BioGRID) [PMID 33961781].